Gene set: USP1
Species: Homo sapiens
Database: Harmonizome dataset Pathway Commons Protein-Protein Interactions
Description: ubiquitin specific peptidase 1. This gene encodes a member of the ubiquitin-specific processing (UBP) family of proteases that is a deubiquitinating enzyme (DUB) with His and Cys domains. This protein is located in the cytoplasm and cleaves the ubiquitin moiety from ubiquitin-fused precursors and ubiquitinylated proteins. The protein specifically deubiquitinates a protein in the Fanconi anemia (FA) DNA repair pathway. Alternate transcriptional splice variants have been characterized. [provided by RefSeq, Jul 2008] (NCBI Entrez Gene Database, 7398)
Link: http://www.ncbi.nlm.nih.gov/gene/7398
Set type: interacting protein
Association: protein-protein associations from low-throughput or high-throughput protein-protein interaction data
Measurement: association by data aggregation

Genes (110):
- CALML5 (calmodulin like 5)
- ATAD5 (ATPase family AAA domain containing 5)
- ALDH16A1 (aldehyde dehydrogenase 16 family member A1)
- NHP2 (NHP2 ribonucleoprotein)
- SNX27 (sorting nexin 27)
- PPP1R9B (protein phosphatase 1 regulatory subunit 9B)
- UBA52 (ubiquitin A-52 residue ribosomal protein fusion product 1)
- DSG1 (desmoglein 1)
- KRT4 (keratin 4)
- WDR48 (WD repeat domain 48)
- POLR2G (RNA polymerase II subunit G)
- ZNF639 (zinc finger protein 639)
- PPIB (peptidylprolyl isomerase B)
- RDX (radixin)
- PHLPP1 (PH domain and leucine rich repeat protein phosphatase 1)
- C11orf58 (chromosome 11 open reading frame 58)
- TAF1 (TATA-box binding protein associated factor 1)
- KDM4A (lysine demethylase 4A)
- FANCD2 (FA complementation group D2)
- MAX (MYC associated transcriptional regulator X)
- BOP1 (BOP1 ribosomal biogenesis factor)
- NHERF2 (NHERF family PDZ scaffold protein 2)
- UBR5 (ubiquitin protein ligase E3 component n-recognin 5)
- P3H1 (prolyl 3-hydroxylase 1)
- BCR (BCR activator of RhoGEF and GTPase)
- CSNK2A2 (casein kinase 2 alpha 2)
- WDR20 (WD repeat domain 20)
- ZBTB2 (zinc finger and BTB domain containing 2)
- PCNA (proliferating cell nuclear antigen)
- E2F1 (E2F transcription factor 1)
- SUGT1 (SGT1 assembly cochaperone of MIS12 kinetochore complex)
- PSME3 (proteasome activator subunit 3)
- USP12 (ubiquitin specific peptidase 12)
- JUP (junction plakoglobin)
- EIF3A (eukaryotic translation initiation factor 3 subunit A)
- CSE1L (chromosome segregation 1 like)
- AP3M1 (adaptor related protein complex 3 subunit mu 1)
- SET (SET nuclear proto-oncogene)
- AHCYL1 (adenosylhomocysteinase like 1)
- USP4 (ubiquitin specific peptidase 4)
- TP53 (tumor protein p53)
- STK11 (serine/threonine kinase 11)
- PPP5C (protein phosphatase 5 catalytic subunit)
- ARHGEF10 (Rho guanine nucleotide exchange factor 10)
- CRTAP (cartilage associated protein)
- CDK1 (cyclin dependent kinase 1)
- UNC45A (unc-45 myosin chaperone A)
- SCRIB (scribble planar cell polarity protein)
- UBE2A (ubiquitin conjugating enzyme E2 A)
- SUPT6H (SPT6 homolog, histone chaperone and transcription elongation factor)
- CUL4B (cullin 4B)
- VPS36 (vacuolar protein sorting 36 homolog)
- TRMT11 (tRNA methyltransferase 11)
- VAT1 (vesicle amine transport 1)
- GPN1 (GPN-loop GTPase 1)
- TCOF1 (treacle ribosome biogenesis factor 1)
- KRT17 (keratin 17)
- RBM15 (RNA binding motif protein 15)
- TAGLN2 (transgelin 2)
- CTNND1 (catenin delta 1)
- CSNK2A1 (casein kinase 2 alpha 1)
- PHF7 (PHD finger protein 7)
- GPN3 (GPN-loop GTPase 3)
- LGALS7B (galectin 7B)
- CSNK2B (casein kinase 2 beta)
- VPS26A (VPS26 retromer complex component A)
- NHERF1 (NHERF family PDZ scaffold protein 1)
- EIF3H (eukaryotic translation initiation factor 3 subunit H)
- LYZ (lysozyme)
- TARBP1 (tRNA guanosine 2 -O-methyltransferase TARBP1)
- TRIM46 (tripartite motif containing 46)
- DTX3 (deltex E3 ubiquitin ligase 3)
- YLPM1 (YLP motif containing 1)
- ZBTB33 (zinc finger and BTB domain containing 33)
- ID2 (inhibitor of DNA binding 2)
- PHLPP2 (PH domain and leucine rich repeat protein phosphatase 2)
- DKC1 (dyskerin pseudouridine synthase 1)
- FKBP5 (FKBP prolyl isomerase 5)
- DMWD (DM1 locus, WD repeat containing)
- WDR70 (WD repeat domain 70)
- MYH9 (myosin heavy chain 9)
- NELFE (negative elongation factor complex member E)
- PABIR2 (PABIR family member 2)
- HSPB1 (heat shock protein family B (small) member 1)
- NAF1 (nuclear assembly factor 1 ribonucleoprotein)
- AHCYL2 (adenosylhomocysteinase like 2)
- NOP10 (NOP10 ribonucleoprotein)
- FANCI (FA complementation group I)
- CALML3 (calmodulin like 3)
- UBC (ubiquitin C)
- FLG (filaggrin)
- POLR2I (RNA polymerase II subunit I)
- EZR (ezrin)
- PKP1 (plakophilin 1)
- RAD51AP1 (RAD51 associated protein 1)
- TRAF6 (TNF receptor associated factor 6)
- RPS27A (ribosomal protein S27a)
- SUMO2 (small ubiquitin like modifier 2)
- UBB (ubiquitin B)
- DSC1 (desmocollin 1)
- USP46 (ubiquitin specific peptidase 46)
- SHQ1 (SHQ1, H/ACA ribonucleoprotein assembly factor)
- WRN (WRN RecQ like helicase)
- PPP1R9A (protein phosphatase 1 regulatory subunit 9A)
- KPNA1 (karyopherin subunit alpha 1)
- HNF4A (hepatocyte nuclear factor 4 alpha)
- MYC (MYC proto-oncogene, bHLH transcription factor)
- WDR5 (WD repeat domain 5)
- IWS1 (interacts with SUPT6H, CTD assembly factor 1)
- MYCBP2 (MYC binding protein 2)
